COPZ1
Homo sapiens, miEAA, miRTarBase mature

microRNAs (36):
- hsa-miR-125b-5p
- hsa-miR-4720-3p
- hsa-miR-449b-5p
- hsa-miR-450a-2-3p
- hsa-miR-6810-5p
- hsa-miR-513a-5p
- hsa-miR-3151-5p
- hsa-miR-27b-3p
- hsa-miR-2110
- hsa-miR-27a-3p
- hsa-miR-486-3p
- hsa-miR-548au-3p
- hsa-miR-6857-5p
- hsa-miR-449a
- hsa-miR-4725-3p
- hsa-miR-4725-5p
- hsa-miR-4319
- hsa-miR-3166
- hsa-miR-6868-5p
- hsa-miR-4324
- hsa-miR-6780b-5p
- hsa-miR-1296-3p
- hsa-let-7a-5p
- hsa-miR-125a-5p
- hsa-miR-4804-3p
- hsa-miR-4471
- hsa-miR-34a-5p
- hsa-miR-922
- hsa-miR-708-3p
- hsa-miR-8059
- hsa-miR-1-3p
- hsa-miR-6761-5p
- hsa-miR-4271
- hsa-miR-34c-5p
- hsa-miR-423-5p
- hsa-miR-28-3p
